NONHSAG010771
Homo sapiens, miEAA, NPInter precursor

microRNAs (3):
- hsa-mir-181d
- hsa-mir-181c
- hsa-mir-320a
